Organism: Homo sapiens
Source: ChIP-Atlas target genes
Method: ChIP-seq peaks within 1 kb of the transcription start site, averaged over public experiments; at most 1,000 genes are listed

Genes ranked by mean peak score (15):
MTRNR2L2 MTRNR2L8 RGPD2 RGPD1 MTRNR2L10 MTRNR2L9 WDR74 ATP6V0D1 SIRT4 H4C12 H4C11 SOX4 H4C15 H4C14 RCAN1

Factor: SVIL (supervillin)
